# triple-negative breast cancer

Organism: Xenopus laevis
Source: Alliance of Genome Resources disease annotations
Evidence codes: IEA electronic annotation

A breast cancer that is characterized by the absence of estrogen, progresterone and HER2 (EBBR2) receptors.

Associated genes (8):
- tp73.S (tumor protein p73 S homeolog): marker via orthology, IEA based on TP73 (Hsa)
- antxr1.S (ANTXR cell adhesion molecule 1 S homeolog): marker via orthology, IEA based on ANTXR1 (Hsa)
- antxr1.L (ANTXR cell adhesion molecule 1 L homeolog): marker via orthology, IEA based on ANTXR1 (Hsa)
- kdm6a.S (lysine demethylase 6A S homeolog): implicated via orthology, IEA based on KDM6A (Hsa)
- kdm6a.L (lysine demethylase 6A L homeolog): implicated via orthology, IEA based on KDM6A (Hsa)
- barhl1.S (BarH like homeobox 1 S homeolog): marker via orthology, IEA based on BARHL1 (Hsa)
- tp73.L (tumor protein p73 L homeolog): marker via orthology, IEA based on TP73 (Hsa)
- barhl1.L (BarH like homeobox 1 L homeolog): marker via orthology, IEA based on BARHL1 (Hsa)

Identifier: DOID:0060081
Synonyms: HR-/HER2- breast cancer; HR-negative/HER2-negative breast cancer; human epidermal growth factor receptor 2 negative/hormone receptor negative breast cancer; TNBC; triple-negative breast cancer (TNBC / HR-/HER2-); triple-receptor negative breast cancer
Parent terms: is a HER2 negative breast cancer; is a hormone receptor-negative breast cancer
